Organism: Mus musculus
Source: miEAA, miRBase Seed family mature

microRNAs (1):
mmu-miR-3069-5p

microRNA set: UGGCAGU
